Organism: Homo sapiens
Source: Harmonizome dataset GeneRIF Biological Term Annotations
Set type: biological term
Association: gene-biological term associations from literature-supported statements describing functions of genes
Measurement: association by literature curation

Genes (32):
- BACE1 (beta-secretase 1)
- C1R (complement C1r)
- CASP1 (caspase 1)
- CASP6 (caspase 6)
- CASP7 (caspase 7)
- CASP9 (caspase 9)
- CMA1 (chymase 1)
- CORIN (corin, serine peptidase)
- CPB2 (carboxypeptidase B2)
- ERBB2 (erb-b2 receptor tyrosine kinase 2)
- F10 (coagulation factor X)
- F11 (coagulation factor XI)
- F2 (coagulation factor II, thrombin)
- F2R (coagulation factor II thrombin receptor)
- F3 (coagulation factor III, tissue factor)
- F7 (coagulation factor VII)
- F8 (coagulation factor VIII)
- F9 (coagulation factor IX)
- FURIN (furin, paired basic amino acid cleaving enzyme)
- GORASP2 (golgi reassembly stacking protein 2)
- GZMK (granzyme K)
- MASP1 (MBL associated serine protease 1)
- MMP1 (matrix metallopeptidase 1)
- MMP14 (matrix metallopeptidase 14)
- NAAA (N-acylethanolamine acid amidase)
- PCSK7 (proprotein convertase subtilisin/kexin type 7)
- PLAU (plasminogen activator, urokinase)
- PSEN1 (presenilin 1)
- SFTPA1 (surfactant protein A1)
- SPINT1 (serine peptidase inhibitor, Kunitz type 1)
- ST14 (ST14 transmembrane serine protease matriptase)
- TMPRSS6 (transmembrane serine protease 6)

Set: zymogen
